Radial head subluxation
Homo sapiens, Human Phenotype Ontology gene annotations

Partial dislocation of the head of the radius.

Identifier: HP:0003048
Synonyms: Radial subluxation; Radial-head subluxation
Parent terms: is a Joint subluxation

Genes with this phenotype in their diseases (9):
- B3GALT6 (beta-1,3-galactosyltransferase 6): spondyloepimetaphyseal dysplasia with joint laxity, type 1, with or without fractures (OMIM:271640)
- BPNT2 (3'(2'), 5'-bisphosphate nucleotidase 2): chondrodysplasia with joint dislocations, gPAPP type (OMIM:614078, 1/4)
- CHD7 (chromodomain helicase DNA binding protein 7): CHARGE syndrome (OMIM:214800, 1/3)
- DCHS1 (dachsous cadherin-related 1): van Maldergem syndrome 1 (OMIM:601390, 3/4)
- DONSON (DNA replication fork stabilization factor DONSON): Meier-Gorlin syndrome 10 (OMIM:621528, 1/1)
- GLI3 (GLI family zinc finger 3): Pallister-Hall syndrome (ORPHA:672, frequent); Pallister-Hall syndrome (OMIM:146510)
- HNRNPH1 (heterogeneous nuclear ribonucleoprotein H1): neurodevelopmental disorder with craniofacial dysmorphism and skeletal defects (OMIM:620083, 1/1)
- KIF22 (kinesin family member 22): Spondyloepimetaphyseal dysplasia with joint laxity, leptodactylic type (ORPHA:93360, occasional); spondyloepimetaphyseal dysplasia with multiple dislocations (OMIM:603546, 6/8)
- XYLT1 (xylosyltransferase 1): Desbuquois dysplasia 2 (OMIM:615777, very rare)
